Disease: Renal tubular necrosis
Species: Homo sapiens
Database: DisGeNET, all sources
UMLS: C1720775
Class: Disease or Syndrome

Score below 0.1, mostly text-mined (9):
CRP GZMA GZMB HSPA9 IL1B LCN2 MB ADIPOQ PADI4
